Organism: Homo sapiens
Source: Harmonizome dataset GeneRIF Biological Term Annotations
Set type: biological term
Association: gene-biological term associations from literature-supported statements describing functions of genes
Measurement: association by literature curation

Genes (55):
- NBN (nibrin)
- CHEK2 (checkpoint kinase 2)
- ELF4 (E74 like ETS transcription factor 4)
- ESR1 (estrogen receptor 1)
- TERT (telomerase reverse transcriptase)
- VEGFA (vascular endothelial growth factor A)
- BID (BH3 interacting domain death agonist)
- PIN1 (peptidylprolyl cis/trans isomerase, NIMA-interacting 1)
- PPM1D (protein phosphatase, Mg2+/Mn2+ dependent 1D)
- RPS6KA2 (ribosomal protein S6 kinase A2)
- USP7 (ubiquitin specific peptidase 7)
- MDM2 (MDM2 proto-oncogene)
- PA2G4 (proliferation-associated 2G4)
- FLT3 (fms related receptor tyrosine kinase 3)
- PTGS2 (prostaglandin-endoperoxide synthase 2)
- SS18 (SS18 subunit of BAF chromatin remodeling complex)
- HIF1AN (hypoxia inducible factor 1 subunit alpha inhibitor)
- HRAS (HRas proto-oncogene, GTPase)
- MCL1 (MCL1 apoptosis regulator, BCL2 family member)
- CDKN2A (cyclin dependent kinase inhibitor 2A)
- ABL1 (ABL proto-oncogene 1, non-receptor tyrosine kinase)
- EEF1A1 (eukaryotic translation elongation factor 1 alpha 1)
- NUMB (NUMB endocytic adaptor protein)
- MAPK14 (mitogen-activated protein kinase 14)
- TP73 (tumor protein p73)
- BCL11B (BCL11 transcription factor B)
- RICTOR (RPTOR independent companion of MTOR complex 2)
- CDKN1A (cyclin dependent kinase inhibitor 1A)
- UIMC1 (ubiquitin interaction motif containing 1)
- ATM (ATM serine/threonine kinase)
- PCNA (proliferating cell nuclear antigen)
- HNRNPK (heterogeneous nuclear ribonucleoprotein K)
- STAT3 (signal transducer and activator of transcription 3)
- PIM1 (Pim-1 proto-oncogene, serine/threonine kinase)
- SPRY2 (sprouty RTK signaling antagonist 2)
- RPS6KB1 (ribosomal protein S6 kinase B1)
- SKP2 (S-phase kinase associated protein 2)
- RPL6 (ribosomal protein L6)
- RB1 (RB transcriptional corepressor 1)
- SGK1 (serum/glucocorticoid regulated kinase 1)
- HIF1A (hypoxia inducible factor 1 subunit alpha)
- KAT2B (lysine acetyltransferase 2B)
- NUCLEOLIN (nucleolin multifunctional protein)
- TIMP3 (TIMP metallopeptidase inhibitor 3)
- PYHIN1 (pyrin and HIN domain family member 1)
- AKT1 (AKT serine/threonine kinase 1)
- MTOR (mechanistic target of rapamycin kinase)
- RRM2 (ribonucleotide reductase regulatory subunit M2)
- MAPK15 (mitogen-activated protein kinase 15)
- TP53 (tumor protein p53)
- NPM1 (nucleophosmin 1)
- MDM4 (MDM4 regulator of p53)
- PRKCE (protein kinase C epsilon)
- RPL11 (ribosomal protein L11)
- AATF (apoptosis antagonizing transcription factor)

Set: hdm2
